Organism: Homo sapiens
Source: Harmonizome dataset Pathway Commons Protein-Protein Interactions
Set type: interacting protein
Association: protein-protein associations from low-throughput or high-throughput protein-protein interaction data
Measurement: association by data aggregation

Genes (103):
AGER, ARAP1, ARHGAP12, ARHGAP20, ASAP1, ASAP2, BCR, CBL, CBLB, CD2AP, CSK, CSRP1, CTTN, DIAPH1, DIS3, DNM1, DNM2, DNM3, DOCK4, DOCK5, EGFR, ELMO2, EPS15L1, ERRFI1, FASLG,
FAU, FGD6, FRS2, GAB1, GAB2, GAREM1, GAREM2, GIT1, GRB2, HACD3, HGS, HUNK, IGF2BP1, INPPL1, IRS1, IRS2, IRS4, KHDRBS1, KIRREL1, MAP4K3, MAP4K5, MYCBP, NCKAP1, NISCH, ODR4,
PIK3AP1, PIK3C2B, PIK3CA, PIK3CB, PIK3R1, PIK3R2, PIK3R3, PLCG1, PPM1B, PPP1CA, PPP1CC, PPP5C, PSTPIP2, PTPN11, PTPN12, PTPN18, PTPRJ, RADIL, RBBP6, SH2D5, SH3KBP1, SH3PXD2A, SHC1, SIRPA, SLAIN2,
SLC25A13, SLC25A5, SLC25A6, SNX18, SOS1, SOS2, SPINDOC, STAMBP, SYNJ1, TAB1, TEC, TSG101, TTYH2, UBC, VAV3, WASL, WDR44, WDR6, WDR77, WIPF1, WIPF2, WIPF3, YWHAB, YWHAE, YWHAG,
YWHAH, YWHAQ, YWHAZ

Gene list: SH3PXD2B
SH3 and PX domains 2B. This gene encodes an adapter protein that is characterized by a PX domain and four Src homology 3 domains. The encoded protein is required for podosome formation and is involved in cell adhesion and migration of numerous cell types. Mutations in this gene are the cause of Frank-ter Haar syndrome (FTHS), and also Borrone Dermato-Cardio-Skeletal (BDCS) syndrome. Alternative splicing of this gene results in multiple transcript variants. [provided by RefSeq, Apr 2015] (NCBI Entrez Gene Database, 285590)
Link: http://www.ncbi.nlm.nih.gov/gene/285590
